Compound: PD137330
Species: Homo sapiens
Database: Probes & Drugs

Targets (4):
- FGFR1 (fibroblast growth factor receptor 1): covalent; biochemical pActivity 8.97
- FGFR2 (fibroblast growth factor receptor 2): covalent; biochemical pActivity 8.86
- FGFR3 (fibroblast growth factor receptor 3): covalent; biochemical pActivity 7.95
- FGFR4 (fibroblast growth factor receptor 4): covalent; biochemical pActivity 6.74
